Organism: Mus musculus
Source: MSigDB 2026.2.Mm, GO biological process

Members (39):
Atm Apex1 Nme7 Apaf1 Fbh1 Nmnat1 Trex1 Nme5 Dnase1l2 Gata5 Mus81 Setmar Dnase1l3 Dnase1l1 Rexo4 Nme8 Blvra Isg20 Dffb Aifm1 Il6 Casp3 Exog Nme1 Igfbp3
Trex2 Bax Dicer1 Cck Dnase2b Dnase2a Cidea Endog Foxl2 Vps54 Rgn Dnase1 Hsf1 Dffa

Gene set: GOBP_DNA_CATABOLIC_PROCESS
DNA catabolic process
Exact source: GO:0006308
